GO term: type B gastrin/cholecystokinin receptor binding
Species: Canis lupus familiaris
Database: Gene Ontology annotations
Description: Binding to a type B gastrin/cholecystokinin receptor.
Identifier: GO:0031741
Parent terms: is a cholecystokinin receptor binding
Aspect: molecular function
Evidence codes: IEA electronic annotation

Genes annotated directly (1):
- CCKBR (cholecystokinin B receptor): enables, IEA
